# protein kinase inhibitor activity

Organism: Drosophila melanogaster
Source: Gene Ontology annotations
Aspect: molecular function
Evidence codes: IBA biological aspect of ancestor; IDA direct assay; IMP mutant phenotype

Binds to and stops, prevents or reduces the activity of a protein kinase.

Genes annotated directly (4):
- trbl (tribbles): enables, IMP (has input Akt; part of negative regulation of phosphatidylinositol 3-kinase/protein kinase B signal transduction; part of negative regulation of insulin receptor signaling pathway) PMID:25329475
- mnb (minibrain): enables, IDA PMID:23955303
- par-6 (par-6): enables, IDA PMID:18614576
- l(2)gl (lethal (2) giant larvae): enables, IDA PMID:19375318

Genes annotated directly: enables, IBA (6):
CG9123, CG8441, CG14408, pcs, sty, CG12608

Further genes annotated to more specific terms (7):
- CG8060 (uncharacterized protein)
- Pka-R2 (Protein kinase, cAMP-dependent, regulatory subunit type 2)
- sws (swiss cheese)
- Wee1 (Wee1 kinase)
- dap (dacapo)
- Hexim (Hexamethylene bisacetamide inducible)
- Pka-R1 (Protein kinase, cAMP-dependent, regulatory subunit type 1)

Identifier: GO:0004860
Parent terms: is a kinase inhibitor activity; is a protein kinase regulator activity
Child terms with annotated genes: protein serine/threonine kinase inhibitor activity (7); protein tyrosine kinase inhibitor activity (2)
